GOBP_NEGATIVE_REGULATION_OF_DENDRITE_EXTENSION
Mus musculus, MSigDB 2026.2.Mm, GO biological process

negative regulation of dendrite extension

Exact source: GO:1903860

Members (8):
Atg16l1, Mecp2, Atg7, Rtn4, Pten, Bcl11a, Ostn, Spag9
